microRNA set: GO0015629 actin cytoskeleton
Species: Rattus norvegicus
Database: miEAA, miRWalk GO mature

microRNAs (10):
rno-miR-1-3p, rno-miR-122-5p, rno-miR-128-3p, rno-miR-132-3p, rno-miR-146a-5p, rno-miR-21-5p, rno-miR-290, rno-miR-293-5p, rno-miR-29c-3p, rno-miR-338-3p
